GO term: cornified envelope
Species: Sus scrofa
Database: Gene Ontology annotations
Description: A type of plasma membrane that has been modified through addition of distinct intracellular and extracellular components, including ceramide, found in cornifying epithelial cells (corneocytes).
Identifier: GO:0001533
Parent terms: is a plasma membrane
Aspect: cellular component
Evidence codes: IBA biological aspect of ancestor; IEA electronic annotation

Genes annotated directly (2):
- RPTN (repetin): is active in, IBA
- LOC110260322 (uncharacterized LOC110260322): is active in, IBA

Genes annotated directly: is active in, IEA (14):
- CAPN1 (calpain 1)
- CASP14 (caspase 14)
- HSPB1 (heat shock protein family B (small) member 1)
- JUP (junction plakoglobin)
- KLK6 (kallikrein related peptidase 6)
- KLK7 (kallikrein related peptidase 7)
- KRT17
- KRT5 (keratin 5)
- KRT75 (keratin 75)
- KRT77 (keratin 77)
- NCL
- SERPINB12 (serpin family B member 12)
- SERPINB2 (serpin family B member 2)
- SERPINB5 (serpin family B member 5)

Genes annotated directly: located in, IEA (13):
- CDSN (corneodesmosin)
- CNFN (cornifelin)
- CST6 (cystatin E/M)
- CYSRT1 (cysteine rich tail 1)
- DSP (desmoplakin)
- IVL (involucrin)
- KAZN (kazrin, periplakin interacting protein)
- KRT10 (keratin 10)
- KRT2 (keratin 2)
- LOC110255231 (uncharacterized LOC110255231)
- LORICRIN (loricrin cornified envelope precursor protein)
- PKP3 (plakophilin 3)
- PPL (periplakin)

Genes annotated directly: is active in, IEA | located in, IEA (4):
ANXA1, EVPL, KRT1, PKP1
